PREX1
Homo sapiens, miEAA, miRTarBase mature

microRNAs (3):
hsa-miR-1-3p, hsa-miR-27a-3p, hsa-miR-27b-3p
